Organism: Homo sapiens
Source: miEAA, miRTarBase mature

microRNAs (93):
- hsa-let-7a-5p
- hsa-let-7b-5p
- hsa-let-7c-5p
- hsa-let-7d-5p
- hsa-let-7e-5p
- hsa-let-7f-5p
- hsa-let-7g-5p
- hsa-let-7i-5p
- hsa-miR-10a-5p
- hsa-miR-10b-5p
- hsa-miR-1229-3p
- hsa-miR-1252-5p
- hsa-miR-125a-3p
- hsa-miR-1265
- hsa-miR-1273h-5p
- hsa-miR-136-5p
- hsa-miR-149-3p
- hsa-miR-1910-5p
- hsa-miR-203b-3p
- hsa-miR-2114-3p
- hsa-miR-25-3p
- hsa-miR-30b-3p
- hsa-miR-3176
- hsa-miR-3183
- hsa-miR-3192-5p
- hsa-miR-32-5p
- hsa-miR-3615
- hsa-miR-3620-3p
- hsa-miR-363-3p
- hsa-miR-367-3p
- hsa-miR-3689a-3p
- hsa-miR-3689b-3p
- hsa-miR-3689c
- hsa-miR-378a-5p
- hsa-miR-3922-3p
- hsa-miR-3927-3p
- hsa-miR-3934-5p
- hsa-miR-4264
- hsa-miR-4458
- hsa-miR-4462
- hsa-miR-4500
- hsa-miR-4501
- hsa-miR-4504
- hsa-miR-4537
- hsa-miR-455-3p
- hsa-miR-4635
- hsa-miR-4650-3p
- hsa-miR-4680-5p
- hsa-miR-4723-3p
- hsa-miR-4728-5p
- hsa-miR-4757-5p
- hsa-miR-4764-5p
- hsa-miR-4797-3p
- hsa-miR-484
- hsa-miR-495-5p
- hsa-miR-500a-3p
- hsa-miR-504-5p
- hsa-miR-5186
- hsa-miR-542-3p
- hsa-miR-6077
- hsa-miR-640
- hsa-miR-6499-3p
- hsa-miR-6516-5p
- hsa-miR-661
- hsa-miR-6744-3p
- hsa-miR-6747-3p
- hsa-miR-6752-3p
- hsa-miR-6769b-3p
- hsa-miR-6778-3p
- hsa-miR-6779-5p
- hsa-miR-6780a-3p
- hsa-miR-6780a-5p
- hsa-miR-6785-5p
- hsa-miR-6791-3p
- hsa-miR-6799-5p
- hsa-miR-6807-5p
- hsa-miR-6823-3p
- hsa-miR-6829-3p
- hsa-miR-6831-5p
- hsa-miR-6836-3p
- hsa-miR-6878-3p
- hsa-miR-6881-3p
- hsa-miR-6883-5p
- hsa-miR-7-5p
- hsa-miR-7106-5p
- hsa-miR-7111-3p
- hsa-miR-7158-3p
- hsa-miR-764
- hsa-miR-767-5p
- hsa-miR-7849-3p
- hsa-miR-92a-3p
- hsa-miR-92b-3p
- hsa-miR-98-5p

microRNA set: OPA3
